Disease: Klippel-Feil syndrome 3
Species: Homo sapiens
Database: Alliance of Genome Resources disease annotations
Description: A Klippel-Feil syndrome that has material basis in heterozygous mutation in the GDF3 gene on chromosome 12p13.
Identifier: DOID:0080591
Synonyms: KFS3; Klippel-Feil syndrome 3, autosomal dominant
Parent terms: is a autosomal dominant disease; is a Klippel-Feil syndrome
Evidence codes: IAGP association of genotype and phenotype

Associated genes (1):
- GDF3 (growth differentiation factor 3): implicated, IAGP
